Organism: Caenorhabditis elegans
Source: WormEnrichr library Phenotype AutoRIF Predicted zscore
Set type: genes predicted for the term from their co-expression with genes already linked to it

Genes (200):
aakg-1, abcf-3, aco-2, acs-19, adpr-1, agef-1, akap-1, alkb-8, atl-1, azin-1, B0546.3, C28H8.3, C32F10.8, cand-1, cars-1, catp-6, catp-7, cct-3, cct-7, cdap-2, chc-1, clh-5, clu-1, cogc-1, copa-1,
copb-1, copb-2, copg-1, coq-8, ctps-1, cul-3, cyk-3, cyld-1, dcaf-1, dgk-4, dhs-24, ears-1, eat-6, eelo-2, efr-3, egl-4, ego-2, emb-8, epg-3, epg-5, erm-1, F44E7.4, F46B6.6, F46F11.1, F48E8.4,
F59E12.16, fard-1, farl-11, fask-1, fbxl-3, fln-1, fshr-1, gcn-1, gcy-28, gdh-1, gldi-2, gly-10, gly-7, gly-9, gmps-1, gon-2, gop-1, gpdh-3, gsy-1, gyf-1, hecd-1, hipr-1, hpo-11, hpo-27, hpo-34,
hsp-110, hsp-6, hsp-75, hum-1, hum-2, hxk-2, iars-2, ilcr-2, imph-1, ipgm-1, ipla-1, itr-1, K02F3.2, K04C2.2, kdin-1, klf-1, larp-1, lars-1, let-630, let-716, lin-41, lpin-1, lst-6, M01F1.4, marc-6,
mars-1, mca-3, mma-1, mon-2, mrpl-45, mrps-30, mtm-10, ncr-1, nhl-2, noa-1, npp-12, nsun-2, nte-1, nuo-5, nxf-1, ogdh-1, pad-1, par-1, pde-2, pezo-1, pgm-1, pgm-2, phka-1, phkg-1, pifk-1A,
pigk-1, pipp-4P, pitr-1, pld-1, pod-2, pph-5, psme-4, ptpn-22, ptr-21, pyc-1, R05D3.12, R06F6.8, R148.3, rabx-5, rbc-2, rde-1, rde-12, rle-1, rme-8, rrf-3, scav-2, scpr-1, scyl-1, sec-16A.1, sec-23,
sec-24.1, sel-2, skih-2, slmp-1, smg-1, smgl-1, snx-13, spl-3, sptl-1, sqv-6, T04A8.7, T14B4.1, T21C9.6, tars-1, tat-3, tat-5, tbc-14, tbc-9, tftc-1, tkt-1, trm-2A, trpp-8, tsn-1, ttc-37, ttc-7,
ubr-1, unc-116, uso-1, vars-1, vgln-1, vps-11, vps-13A, vps-13D, vps-35, vps-54, vps-8, wars-1, wrn-1, Y37E3.17, Y39A1A.22, Y41D4A.4, Y41D4B.4, Y53F4B.18, Y54E10A.11, Y54E2A.4, Y71G10AR.4, ZK688.5, znfx-1, ztf-17, zyg-8

Gene set: cell size decreased
